Compound: NITAZOXANIDE
Species: Homo sapiens
Database: DSigDB
Evidence: ChEMBL activity

Targets (6):
- CYP3A4 (cytochrome P450 family 3 subfamily A member 4): Potency 7943.3 nM
- MAPT (microtubule associated protein tau): Potency 11220.2 nM
- NPC1 (NPC intracellular cholesterol transporter 1): Potency 501.2 nM
- NPSR1 (neuropeptide S receptor 1): Potency 3162.3 nM
- PKM (pyruvate kinase M1/2): Potency 14125.4 nM
- SMN1; SMN2: Potency 12589.3 nM
